# Clastothrix

Organism: Homo sapiens
Source: DisGeNET, all sources
Class: Disease or Syndrome

Score 0.1 to 0.3 (8):
- SKIC3 (SKI3 subunit of superkiller complex)
- HEPHL1 (hephaestin like 1)
- ASL (argininosuccinate lyase)
- ERCC2 (ERCC excision repair 2, TFIIH core complex helicase subunit)
- SKIC2 (SKI2 subunit of superkiller complex)
- SPINK5 (serine peptidase inhibitor Kazal type 5)
- MPLKIP (M-phase specific PLK1 interacting protein)
- KRT25 (keratin 25)

UMLS: C0263485
